GO term: farnesyl diphosphate metabolic process
Species: Sus scrofa
Database: Gene Ontology annotations
Description: The chemical reactions and pathways involving farnesyl diphosphate, an intermediate in carotenoid, sesquiterpene, squalene and sterol biosynthesis, as well as a substrate in protein farnesylation.
Identifier: GO:0045338
Synonyms: farnesyl diphosphate metabolism
Parent terms: is a phospholipid metabolic process; is a terpenoid metabolic process
Child terms with annotated genes: farnesyl diphosphate catabolic process (1)
Aspect: biological process
Evidence codes: IBA biological aspect of ancestor; IEA electronic annotation

Genes annotated directly (1):
- FDFT1 (farnesyl-diphosphate farnesyltransferase 1): involved in, IEA; IBA

Further genes annotated to more specific terms (1):
PLPP6
